Organism: Mus musculus
Source: miEAA, miRPathDB GO Biological process mature

microRNAs (6):
mmu-miR-125b-2-3p, mmu-miR-148a-3p, mmu-miR-148b-3p, mmu-miR-152-3p, mmu-miR-1960, mmu-miR-201-5p

microRNA set: cardiac atrium morphogenesis
